Organism: Mus musculus
Source: miEAA, miRWalk GO mature

microRNAs (1):
- mmu-miR-375-3p

microRNA set: GO0042503 tyrosine phosphorylation of stat3 protein
